Pleural Diseases
Homo sapiens, DisGeNET, all sources

UMLS: C0032226
Class: Disease or Syndrome

Score 0.3 or more (10):
- MSLN (mesothelin)
- CXCR3 (C-X-C motif chemokine receptor 3)
- TNC (tenascin C)
- IFNG (interferon gamma)
- IL4 (interleukin 4)
- IL6 (interleukin 6)
- CCL2 (C-C motif chemokine ligand 2)
- TGFB1 (transforming growth factor beta 1)
- TIMP2 (TIMP metallopeptidase inhibitor 2)
- CARD8 (caspase recruitment domain family member 8)

Score below 0.1, mostly text-mined (5):
ADA, SERPINE1, SRSF5, TNF, VEGFA
